Set: PMC10290283-biol-2022-0622-sm3.pdf-315-MARK3 MARK3
Species: Homo sapiens
Database: Enrichr library Rummagene kinases
Study: PMC10290283
Set type: gene sets mined from supplementary tables of open-access papers
Resource: https://rummagene.com/

Genes (37):
EFHC2, FIBP, PRRG1, CXCL3, PRDM6, PLEKHG6, TRPM7, TAS2R10, PRRG2, GLI2, GPR37, FBXO9, DAP3, PMS2, LRCH1, AGTRAP, TMEM91, FABP5P3, GRAMD1A, TSKS, SDHC, CXCL1, XYLB, CXCL2, TMEM237,
ENO2, TSKU, SQOR, FABP5, CDKN1B, LDB2, ANKRD16, FGD1, CPZ, PRND, GALNT16, PRP4K
